Organism: Schizosaccharomyces pombe
Source: PomBase single-locus phenotype annotations

Genes whose perturbation gives this phenotype (1):
- alp7 (kinetochore-associated protein Alp7): alp7-738 (unknown, Not assayed or wild type, microscopy) PMID:14742702

Further genes annotated to more specific terms (17):
- mzt1
- dis3 (3'-5' exoribonuclease subunit Dis3)
- kms2 (protein Kms2)
- cut7 (kinesin-5 family plus-end directed microtubule motor, bimC subfamily Cut7)
- dis1 (TOG/XMAP215 microtubule plus end tracking polymerase Dis1)
- skp1 (SCF ubiquitin ligase complex subunit Skp1)
- klp6 (kinesin-8 family plus-end directed microtubule motor Klp6)
- ase1 (antiparallel microtubule cross-linking factor Ase1)
- mde4 (microtubule-site clamp monopolin complex subunit Mde4)
- clp1 (Cdc14 family protein phosphatase Clp1)
- klp9 (kinesin-6 family microtubule motor protein Klp9)
- mis6 (centromere connector protein mis6)
- asp1 (inositol hexakisphosphate kinase/inositol pyrophosphate synthase)
- mis19 (protein Mis19)
- ndc80 (protein Ndc80)
- dam1 (DASH complex subunit Dam1)
- klp5 (kinesin-8 family plus-end directed microtubule motor Klp5)

Phenotype: unstable mitotic spindle
A cell phenotype in which a mitotic spindle assembles, but does not remain at a constant length or gradually elongate.
Identifier: FYPO:0006048
Synonyms: unstable mitotic spindle during vegetative growth; unstable mitotic spindle length
Parent terms: is a abnormal mitotic spindle elongation
Child terms with annotated genes: fluctuating mitotic spindle length (2); mitotic spindle collapse (15)
